Cell type: Secretory cells, Prostate
Species: Homo sapiens
Database: singleCellBase
Subtypes: Secretory epithelium
Papers: Genomic analysis of benign prostatic hyperplasia implicates cellular re-landscaping in disease pathogenesis
Tissue: Prostate

Markers, PMID 31094703 (1):
- KLK3 (kallikrein related peptidase 3)
